Disease: Crigler Najjar Syndrome, Type 1
Species: Rattus norvegicus
Database: Rat Genome Database disease ontology annotations
Description: A potentially lethal disorder characterized by markedly elevated serum concentrations of unconjugated bilirubin, which may lead to brain damage (kernicterus), caused by homozygous or compound heterozygous mutation in the UDP-glycuronosyltransferase gene (UGT1A1) on chromosome 2q37.
Identifier: DOID:9009271
Synonyms: Crigler Najjar Syndrome, Type I; HBLRCN1; hyperbilirubinemia, Crigler-Najjar type I
Parent terms: is a Crigler-Najjar syndrome
Evidence codes: ISO sequence orthology

Genes annotated directly (1):
- Ugt1a1 (UDP glucuronosyltransferase family 1 member A1): ISO from OMIM
